Compounds and their targets, Probes & Drugs
Organism: Homo sapiens
Each line gives the genes, then the name.

EPHX2 (biochemical pActivity 5.57); ALOX5 (inhibitor; biochemical pActivity 6.8; drug target) -> ATRELEUTON
EPHX2 (biochemical pActivity 5.59) -> CAY10662
EPHX2 (biochemical pActivity 5.68) -> PD186851
EPHX2 (biochemical pActivity 5.68) -> PD217503
EPHX2 (biochemical pActivity 5.75) -> Ferulic Acid methyl ester
EPHX2 (biochemical pActivity 5.77) -> PD178799
EPHX2 (biochemical pActivity 5.8); RORC (biochemical pActivity 6.65); AMPC (biochemical pActivity 4.35) -> PD216821
EPHX2 (biochemical pActivity 5.85) -> PD181680
EPHX2 (biochemical pActivity 5.85) -> N-Cyclohexyl-4-phenyl-butyramide
EPHX2 (biochemical pActivity 5.86) -> PD179302
EPHX2 (biochemical pActivity 5.87) -> PD183388
EPHX2 (biochemical pActivity 5.92) -> PD187016
EPHX2 (biochemical pActivity 5.92) -> PD187320
EPHX2 (biochemical pActivity 5.92); NR1H4 (cellular pActivity 5.42) -> PD217152
EPHX2 (biochemical pActivity 5.96) -> PD189807
EPHX2 (biochemical pActivity 5.96) -> PD216963
EPHX2 (biochemical pActivity 5.96; cellular pActivity 5.84) -> PD189806
EPHX2 (biochemical pActivity 6.02) -> PD187003
EPHX2 (biochemical pActivity 6.05) -> Dodecanoic acid adamantan-1-ylamide
EPHX2 (biochemical pActivity 6.06) -> PD217374
EPHX2 (biochemical pActivity 6.08) -> PD187015
EPHX2 (biochemical pActivity 6.09); EPHX1 (biochemical pActivity 6.09) -> PD179414
EPHX2 (biochemical pActivity 6.1) -> PD179318
EPHX2 (biochemical pActivity 6.11) -> PD179317
EPHX2 (biochemical pActivity 6.13); HTT (biochemical pActivity 5.4); FTL (biochemical pActivity 4.8) -> PD179420
EPHX2 (biochemical pActivity 6.16) -> N-(3-Phenyl-propyl)-nicotinamide
EPHX2 (biochemical pActivity 6.2) -> PD241780
EPHX2 (biochemical pActivity 6.24); NR1H4 (cellular pActivity 6.8) -> PD241942
EPHX2 (biochemical pActivity 6.25) -> PD241402
EPHX2 (biochemical pActivity 6.26) -> PD189946
EPHX2 (biochemical pActivity 6.28) -> N-Benzylpalmitamide
EPHX2 (biochemical pActivity 6.28) -> PD182828
EPHX2 (biochemical pActivity 6.29) -> WAY-323543
EPHX2 (biochemical pActivity 6.32) -> PD179415
EPHX2 (biochemical pActivity 6.32; cellular pActivity 5.61) -> PD189816
EPHX2 (biochemical pActivity 6.37; cellular pActivity 5.44); EPHX1 (biochemical pActivity 4.85) -> PD189802
EPHX2 (biochemical pActivity 6.4) -> PD217116
EPHX2 (biochemical pActivity 6.41) -> PD178576
EPHX2 (biochemical pActivity 6.44) -> PD180861
EPHX2 (biochemical pActivity 6.5); PPARG (cellular pActivity 6.46) -> RB394
